# Short-Rib Thoracic Dysplasia 21 without Polydactyly

Organism: Rattus norvegicus
Source: Rat Genome Database disease ontology annotations
Evidence codes: ISO sequence orthology

Characterized by rhizomelic limb shortening with bowing of long bones and metaphyseal abnormalities, narrow chest with short broad ribs, and trident pelvis. Caused by homozygous or compound heterozygous mutation in the KIAA0753 gene on chromosome 17p13. (OMIM)

Genes annotated directly (1):
- 4933427D14Rikl (RIKEN cDNA 4933427D14 gene like): ISO from OMIM; ISO from ClinVar PMID:25741868

Identifier: DOID:9008070
Synonyms: SRTD21
Parent terms: is a asphyxiating thoracic dystrophy
